Transcription factor: DR1 (down-regulator of transcription 1)
Species: Homo sapiens
Database: ChEA3 tissue library, pancreas
Content: genes co-expressed with the factor in samples of this tissue

Co-expressed genes (300):
ARIH1 RNASEH2B DCUN1D3 CDKL1 FAM76A TBR1 PPIL6 PSG2 ZNF284 INTS6 BROX RP11-93O17.2 CRB1 TTC39C SLC35G3 FAM110D SRGAP2B SENP2 ADRB1 TSPY5P KLLN RPGRIP1 ZNF66 MIR9-1HG MYADML
EFR3B BCDIN3D OTUD4P1 SDAD1P2 GCM1 EMX2 RP11-548N1.1 RPS3AP5 CD3G RP4-775C13.1 CELF5 BRD7P1 RPL7AP69 MSX1 NT5C3AP1 RP11-309P22.1 RP5-994D16.11 RP11-534I8.1 SLC25A48 PRAMEF17 SERAC1 CCNDBP1 AC004386.4 RP11-1217F2.22 RP11-638L3.4
RP11-307L3.2 AK6P2 VN1R8P GPR85 AC025263.3 RP11-159K7.1 FARSBP1 RP11-266E8.2 MTHFD2P1 CDY7P SEC63P2 RP11-480O10.2 GBP1P1 KRTAP5-4 RP3-455H14.1 RP11-329N22.2 RPS5P7 PSMC1P3 RP13-383K5.4 GNAQP1 RP5-964H19.2 UBE2HP1 PPP1R12BP1 CTD-2299E8.1 RPS3AP46
PPM1N RP5-928E24.4 RP11-113I24.1 DLX6 SCUBE1 CTD-2062F14.2 OR7E55P RP11-364M6.1 LARP1BP1 HMGN1P14 CTD-3233P19.8 TPT1P12 ZNF736P11Y RP6-159A1.2 RPL22P18 OR2H2 RP11-472B18.1 OR7E148P DNAJB5P1 HTATSF1P1 FGF8 RP11-382J24.2 MTATP8P2 RP11-350G24.2 RP11-66N5.2
NDUFB4P2 CYCSP35 RHD DASS-23B5.1 RP11-420K14.1 MYOG VEZF1P1 RP11-43P5.1 RP11-104C4.6 CTD-2538A21.1 CTAGE12P RPS20P35 AC091493.1 MTND4P13 GRM3 ZNF72BP AC090453.1 LMO3 OR8B5P CDC42SE1 ZNF285 AC008686.1 UBE2NL RPS2P45 NPM1P14
ALG14 RPL23AP19 RP11-531F16.3 ABC7-42418200C9.1 MARK2P8 RP11-628J14.1 UBTFL9 IFNL3P1 PPP1R2B KIAA0825 PGBD4 PDGFA RP11-703I16.3 CACNG2 OR7E35P RPL6P21 ERHP1 UBTFL11 RP11-503N18.5 AC010733.5 SULT1A1 LYPD4 RP1-292B18.1 AC073264.10 IMPDH1P6
OR7E21P MTND1P14 RPL7P36 MTND2P40 HNRNPA1P47 RP11-342F17.2 SDHCP4 CMB9-14B22.1 MYO3B RP3-341D10.1 RP11-494M8.1 CIBAR1P1 ZNF92P2 MTND5P21 NPM1P11 SLC13A1 SHLD2P2 AC017078.1 RP11-883G10.1 ZNF876P BAG4 SYCP3 TMEM239 NIFKP4 RP11-532L16.1
CD47 YWHAZP3 FUCA1P1 TPT1P11 SERBP1P1 GAN GDPGP1 YWHAQP7 CT55 IL5RA CNR2 SALL3 AKAP17BP SCRG1 ZNF723 RP11-349N19.2 HMGB3P5 WIF1 AICDA AC004938.5 EYA1 TUBB4BP7 HS3ST3B1 RP11-347H15.2 RAD51AP1P1
RP11-354K4.1 PPIAL4G SVIL2P GTF2IRD2P1 RAB12 RP11-474L11.5 MARVELD2 FMR1 ERBB4 RP11-792A8.3 AC013470.6 RP11-466F5.9 MS4A10 KB-1980E6.2 PMS2P5 HNRNPA1P28 RP11-451G4.2 EIF2S2P5 AC073055.2 DDX6P2 RP4-791C19.1 TEX56P CCNL2P1 RPS6P21 RP4-673D20.6
RP11-383G6.4 ZNF688 CNDP1 OFD1P17 RPL7AP64 PDIK1L RPL4P1 RP11-21G15.1 RHOXF2B ENO4 OPRK1 KXD1 RPL23AP48 LILRA5 SHCBP1L CFAP53 SYT14 SPATA6 RP11-163G10.2 KIAA1210 TPM4P1 ATP8A2P2 PCNX2 HSP90AB3P WNT3
RP11-355O1.7 ZNF254 TNIP3 RP11-473P24.2 KLHL34 RP11-608O8.2 TSPYL1 GPLD1 SPMIP2 RP11-462L8.2 ST13P3 ZNF733P ZNF849P ERVFRD-1 AC015688.3 USF1 RP11-112N23.1 NMD3P1 FGF18 ZNF519P3 PGK1P2 RP1-34L19.1 PAX1 RP11-129B9.1 NAP1L1P2
HNRNPA1P23 ELAVL3 RP11-256K7.1 BCL10 USP44 ADNP RP11-613H2.2 GSTA9P GPATCH2 NKX3-1 CSF2RA RPL7AP31 RP11-516A11.1 EEF1A1P11 TUBBP2 SLC26A4 SLC60A2P1 STAR ZNF93 DPPA4 PIAS2 ZNF680P1 RP11-114M5.1 SYT9 PRSS3P1
